visceral heterotaxy 6
Xenopus laevis, Alliance of Genome Resources disease annotations

A visceral heterotaxy that is has material basis in homozygous mutation in the CCDC11 gene (CFAP53) on chromosome 18q21.

Identifier: DOID:0051020
Synonyms: HTX6; Visceral Heterotaxy 6, Autosomal
Parent terms: is a autosomal recessive disease; is a Visceroatrial Heterotaxy, Autosomal Recessive
Evidence codes: IEA electronic annotation

Associated genes (1):
- cfap53.L (cilia and flagella associated protein 53 L homeolog): implicated via orthology, IEA based on CFAP53 (Hsa)
